# molecular carrier activity

Organism: Escherichia coli K-12
Source: Gene Ontology annotations
Aspect: molecular function
Evidence codes: IEA electronic annotation

Directly binding to a specific ion or molecule and delivering it either to an acceptor molecule or to a specific location.

Genes annotated directly (2):
- cysP (thiosulfate/sulfate ABC transporter periplasmic binding protein CysP): enables, IEA
- sbp (sulfate/thiosulfate ABC transporter periplasmic binding protein Sbp): enables, IEA

Further genes annotated to more specific terms (33):
- lptC (lipopolysaccharide transport system protein LptC)
- mrp (P-loop NTPase family protein Mrp)
- hypB (hydrogenase isoenzymes Ni(2(+)) incorporation protein HypB)
- lptA (lipopolysaccharide transport system protein LptA)
- wzxE (lipid IIIECA flippase)
- msbA (ATP-binding lipopolysaccharide transport protein)
- nfuA (iron-sulfur cluster carrier protein NfuA)
- fdhD (sulfurtransferase for molybdenum cofactor sulfuration)
- thiI (tRNA uridine 4-sulfurtransferase)
- yidD (membrane protein insertion efficiency factor)
- csdE (sulfur acceptor protein CsdE)
- thiS (sulfur carrier protein ThiS)
- mlaD (intermembrane phospholipid transport system, substrate binding protein MlaD)
- hmp (nitric oxide dioxygenase)
- acpP (acyl carrier protein)
- cusF (copper/silver export system periplasmic binding protein)
- narW (NarW, putative private chaperone for NarZ nitrate reductase subunit)
- hybF (hydrogenase maturation protein HybF)
- sufE (sulfur carrier protein SufE)
- yidC (membrane protein insertase YidC)
- mlaF (intermembrane phospholipid transport system, ATP binding subunit MlaF)
- iscA (iron-sulfur cluster insertion protein IscA)
- tusA (sulfur transfer protein TusA)
- tusD (sulfurtransferase complex subunit TusD)
- narJ (nitrate reductase 1 molybdenum cofactor assembly chaperone)
- hypA (hydrogenase 3 Ni(2(+)) incorporation protein HypA)
- iscS (cysteine desulfurase IscS)
- mlaB (intermembrane phospholipid transport system protein MlaB)
- yeiR (zinc-binding GTPase YeiR)
- lplT (lysophospholipid transporter)
- mlaE (intermembrane phospholipid transport system, integral membrane subunit MlaE)
- yjiA (P-loop guanosine triphosphatase YjiA)
- tusE (sulfur transfer protein TusE)

Identifier: GO:0140104
Parent terms: is a molecular_function
Child terms with annotated genes: lipid carrier activity (9); oxygen carrier activity (1); metallochaperone activity (11); sulfur carrier activity (9); phosphopantetheine-dependent carrier activity (1); protein carrier activity (2)
